microRNA set: regulation of cardiac muscle cell membrane potential (GO:0086036)
Species: Rattus norvegicus
Database: miEAA, GO Annotations indirect mature

microRNAs (1):
rno-miR-151-5p
